# Oxyresveratrol

Organism: Homo sapiens
Source: DSigDB
Evidence: PubChem bioassay activity

Targets (5):
- SENP6 (SUMO specific peptidase 6)
- SENP7 (SUMO specific peptidase 7)
- SENP8 (SUMO peptidase family member, NEDD8 specific)
- STK33 (serine/threonine kinase 33): EC50_uM 9.657 uM
- CASP3 (caspase 3)
